microRNA set: ATPase activity coupled to transmembrane movement of substances
Species: Homo sapiens
Database: miEAA, miRPathDB GO Molecular function mature

microRNAs (3):
- hsa-miR-615-3p
- hsa-miR-5091
- hsa-miR-100-5p
